floor plate rhombomere 5
Danio rerio, Alliance of Genome Resources curated wild-type expression

Floor plate that is part of the rhombomere 5.

Identifier: ZFA:0000764
Synonyms: floor plate r5; floorplate r5
Parent terms: is a anatomical entity; is a multi-tissue structure; part of rhombomere 5; part of floor plate rhombomere region
Aspect: zebrafish anatomy

Genes expressed here (4):
- fgf8a (fibroblast growth factor 8a): (Segmentation:14-19 somites, RNA in situ)
- rap1b (RAP1B, member of RAS oncogene family): (Pharyngula:High-pec, RNA in situ); (Hatching:Long-pec, RNA in situ)
- rfx2 (regulatory factor X, 2 (influences HLA class II expression)): (Segmentation:14-19 somites, RNA in situ)
- sb:cb101 (sb:cb101): (Segmentation:14-19 somites, RNA in situ)
